PEMETREXED DISODIUM
Homo sapiens, Harmonizome dataset DGIdb Drug Targets 2026

Link: https://dgidb.org/results?searchType=drug&searchTerms=PEMETREXED DISODIUM
Set type: drug
Association: protein-drug associations by data aggregation and curation
Measurement: association by data aggregation

Genes (24):
- FOLR3 (folate receptor gamma)
- GGH (gamma-glutamyl hydrolase)
- ATIC (5-aminoimidazole-4-carboxamide ribonucleotide formyltransferase/IMP cyclohydrolase)
- EXO1 (exonuclease 1)
- MTHFD1 (methylenetetrahydrofolate dehydrogenase, cyclohydrolase and formyltetrahydrofolate synthetase 1)
- GART (phosphoribosylglycinamide formyltransferase, phosphoribosylglycinamide synthetase, phosphoribosylaminoimidazole synthetase)
- SLC46A1 (solute carrier family 46 member 1)
- CAMKK2 (calcium/calmodulin dependent protein kinase kinase 2)
- SLC19A1 (solute carrier family 19 member 1)
- DHFR (dihydrofolate reductase)
- TYMS (thymidylate synthetase)
- MTHFR (methylenetetrahydrofolate reductase)
- SLC22A8 (solute carrier family 22 member 8)
- CCND1 (cyclin D1)
- ABCC2 (ATP binding cassette subfamily C member 2)
- ROS1 (ROS proto-oncogene 1, receptor tyrosine kinase)
- VEGFA (vascular endothelial growth factor A)
- CD274 (CD274 molecule)
- HRAS (HRas proto-oncogene, GTPase)
- EGFR (epidermal growth factor receptor)
- KRAS (KRas proto-oncogene, GTPase)
- HIF1A (hypoxia inducible factor 1 subunit alpha)
- PTEN (phosphatase and tensin homolog)
- ALK (ALK receptor tyrosine kinase)
